SLC25A21-AS1 (Homo sapiens): relations recorded in curated interaction databases

SLC25A21-AS1 interacts with APEX1 (BioGRID) [PMID 36717926]; ARFGAP1 (BioGRID) [PMID 36717926]; ARIH1 (BioGRID) [PMID 36717926]; BROX (BioGRID) [PMID 36717926]; DAP3 (BioGRID) [PMID 36717926]; DYNC1LI1 (BioGRID) [PMID 36717926]; FAM50A (BioGRID) [PMID 36717926]; GRSF1 (BioGRID) [PMID 36717926]; GRWD1 (BioGRID) [PMID 36717926]; KHSRP (BioGRID) [PMID 36717926]; KPNA1 (BioGRID) [PMID 36717926]; L2HGDH (BioGRID) [PMID 36717926]; PAFAH1B1 (BioGRID) [PMID 36717926]; PPME1 (BioGRID) [PMID 36717926]; PPP2R1A (BioGRID) [PMID 36717926]; PSMD6 (BioGRID) [PMID 36717926]; PTBP3 (BioGRID) [PMID 36717926]; SLC1A5 (BioGRID) [PMID 36717926]; TBL2 (BioGRID) [PMID 36717926]; TXLNA (BioGRID) [PMID 36717926].